GO term: GMP synthase (glutamine-hydrolyzing) activity
Species: Aspergillus nidulans FGSC A4
Database: Gene Ontology annotations
Description: Catalysis of the reaction: ATP + XMP + L-glutamine + H2O = AMP + diphosphate + GMP + L-glutamate + 2H+.
Identifier: GO:0003922
Parent terms: is a carbon-nitrogen ligase activity, with glutamine as amido-N-donor
Child terms with annotated genes: GMP synthase activity (1)
Aspect: molecular function
Evidence codes: IEA electronic annotation; ISS sequence or structural similarity

Genes annotated directly (1):
- gua1 (GMP synthase (glutamine-hydrolyzing)): enables, IEA; ISS
